GO term: regulation of mRNA processing
Species: Candida albicans SC5314
Database: Gene Ontology annotations
Description: Any process that modulates the frequency, rate or extent of mRNA processing, those processes involved in the conversion of a primary mRNA transcript into a mature mRNA prior to its translation into polypeptide.
Identifier: GO:0050684
Parent terms: is a regulation of mRNA metabolic process
Regulates: regulates mRNA processing
Child terms with annotated genes: regulation of mRNA splicing, via spliceosome (4); positive regulation of mRNA processing (1)
Aspect: biological process
Evidence codes: IBA biological aspect of ancestor

Genes annotated directly (1):
- SKY1: involved in, IBA

Further genes annotated to more specific terms (3):
CAALFM_C302020WA, CAALFM_C403460CA, MUM2
